Structure: adult olfactory receptor neuron Or83c
Species: Drosophila melanogaster
Database: Alliance of Genome Resources curated wild-type expression
Description: Adult olfactory receptor neuron (ORN) that expresses Or83a (Benton et al., 2025). Its dendrite transduces signals from antennal intermediate sensillum ai2 (Benton et al., 2025). It responds to farnesol (Ronderos et al., 2014). It innervates antennal lobe glomerulus DC3, bilaterally (Benton et al., 2025). It develops from an Nab precursor (Benton et al., 2025). There are approximately 15 of these on each side (Grabe et al., 2016; Benton et al., 2025).
Identifier: FBbt:00067047
Synonyms: adult ORN Or83c; odorant receptor neuron Or83c; ORN (Or83c); ORN ai2A; ORN_DC3
Parent terms: is a antennal olfactory receptor neuron of intermediate sensillum; is a bilateral antennal lobe receptor neuron

Genes expressed here (12):
- DIP-delta (Dpr-interacting protein delta): (adult stage, in situ reporter) PMID:30102700
- DIP-epsilon (Dpr-interacting protein epsilon): (adult stage, in situ reporter) PMID:30102700
- DIP-eta (Dpr-interacting protein eta): (adult stage, in situ reporter) PMID:30102700
- DIP-theta (Dpr-interacting protein theta): (adult stage, in situ reporter) PMID:30102700
- dpr10 (defective proboscis extension response 10): (adult stage, in situ reporter) PMID:30102700
- dpr11 (defective proboscis extension response 11): (adult stage, in situ reporter) PMID:30102700
- dpr3 (defective proboscis extension response 3): (adult stage, in situ reporter) PMID:30102700
- dpr6 (defective proboscis extension response 6): (adult stage, in situ reporter) PMID:30102700
- dpr8 (defective proboscis extension response 8): (adult stage, in situ reporter) PMID:30102700
- dpr9 (defective proboscis extension response 9): (adult stage, in situ reporter) PMID:30102700
- Or83c (Odorant receptor 83c): (adult stage, RNA in situ) PMID:16139208; (adult stage, in situ reporter); 4 more
- Snmp1 (Sensory neuron membrane protein 1): (adult stage, in situ reporter) PMID:24623773
